medulloblastoma
Homo sapiens, GenCC gene-disease validity submissions

Identifier: MONDO:0007959

Genes (5):
- BRCA2 (BRCA2 DNA repair associated): limited (autosomal dominant, Ambry Genetics)
- ELP1 (elongator acetyltransferase complex subunit 1): limited (autosomal dominant, Ambry Genetics); strong (autosomal dominant, PanelApp Australia) PMID:11179008 PMID:32296180; definitive (autosomal dominant, Natera)
- GPR161 (G protein-coupled receptor 161): strong (autosomal dominant, PanelApp Australia) PMID:31609649
- SMO (smoothened, frizzled class receptor): limited (autosomal dominant, Ambry Genetics)
- SUFU (SUFU negative regulator of hedgehog signaling): strong (autosomal dominant, Ambry Genetics); definitive (autosomal dominant, ClinGen) PMID:8681379 PMID:12068298; strong (autosomal dominant, Labcorp Genetics (formerly Invitae)) PMID:22508808 PMID:29186568
